# Cryoglobulinemia

Organism: Homo sapiens
Source: Enrichr library DisGeNET
Set type: genes associated with a disease
Resource: https://www.disgenet.org

Genes (26):
BCL2, PAEP, NOTCH4, KRT20, MYC, RTEL1, TNFSF13B, IFNG, CRYGD, CCL2, HLA-A, LAG3, GPT, VCAM1, CXCL10, ITGAM, VIPR1, CDR3, IL1R2, TSLP, IL1RN, IGHG3, CXCL13, KIR3DL1, TNF,
MS4A1
